# PMC2948497__F6

Organism: Homo sapiens
Source: Harmonizome dataset PFOCR Pathway Figure Associations 2023
Set type: pathway

cDNA Microarray Gene Expression Profiling of Hedgehog Signaling Pathway Inhibition in Human Colon Cancer Cells (Pathway Figure Optical Character Recognition, )

Genes (21):
- TK1 (thymidine kinase 1)
- E2F2 (E2F transcription factor 2)
- CDK1 (cyclin dependent kinase 1)
- CDC6 (cell division cycle 6)
- DDIT3 (DNA damage inducible transcript 3)
- CDKN2B (cyclin dependent kinase inhibitor 2B)
- CCNB2 (cyclin B2)
- CDC20 (cell division cycle 20)
- POLE (DNA polymerase epsilon, catalytic subunit)
- TOP2A (DNA topoisomerase II alpha)
- CDC25A (cell division cycle 25A)
- TYMS (thymidylate synthetase)
- CCNE2 (cyclin E2)
- POLE2 (DNA polymerase epsilon 2, accessory subunit)
- CDKN1A (cyclin dependent kinase inhibitor 1A)
- CDK2 (cyclin dependent kinase 2)
- CCNB1 (cyclin B1)
- AURKB (aurora kinase B)
- DDIT4 (DNA damage inducible transcript 4)
- CDC25C (cell division cycle 25C)
- CCNA2 (cyclin A2)

Study: PMC2948497
Link: https://pfocr.wikipathways.org/figures/PMC2948497__F6.html
